# gga-miR-489-5p

Organism: Gallus gallus
Source: miRDB v6.0
Method: targets predicted by MirTarget, scored from 50 to 100; a score above 80 is most likely real

Predicted targets, score 80 to 90 (4):
PTPN11 SMIM14 TAF5 CLIP1

Predicted targets, score 90 to 100 (1):
- RNF214 (ring finger protein 214)

Transcript models since retired from RefSeq, score 80 or more (1):
- XM_015299046
